Disease: papillary carcinoma
Species: Xenopus tropicalis
Database: Alliance of Genome Resources disease annotations
Description: A carcinoma that is derives from epithelial cells with finger like projections.
Identifier: DOID:3113
Synonyms: papillary carcinomas
Parent terms: is a carcinoma; is a squamous cell neoplasm
Child terms with annotated genes: papillary renal cell carcinoma (3)
Evidence codes: IEA electronic annotation

Associated genes (2):
- kiss1r (KISS1 receptor): marker via orthology, IEA based on KISS1R (Hsa)
- kissr2 (G protein-coupled receptor 54): marker via orthology, IEA based on KISS1R (Hsa)

Further genes annotated to more specific terms (3):
met, myc, prcc
